microRNA set: zinc:proton antiporter activity (GO:0140826)
Species: Mus musculus
Database: miEAA, GO Annotations indirect mature

microRNAs (4):
mmu-miR-190a-5p, mmu-miR-26a-5p, mmu-miR-34b-5p, mmu-miR-425-5p
